microRNA set: KDM3B
Species: Homo sapiens
Database: miEAA, NPInter mature

microRNAs (116):
hsa-miR-101-3p hsa-miR-10b-3p hsa-miR-1205 hsa-miR-1207-3p hsa-miR-1224-3p hsa-miR-1226-3p hsa-miR-1233-3p hsa-miR-1243 hsa-miR-1252-5p hsa-miR-1260a hsa-miR-1260b hsa-miR-1261 hsa-miR-1266-5p hsa-miR-1278 hsa-miR-1287-5p hsa-miR-1289 hsa-miR-129-1-3p hsa-miR-129-2-3p hsa-miR-1299 hsa-miR-139-3p hsa-miR-141-3p hsa-miR-144-3p hsa-miR-16-1-3p hsa-miR-185-3p hsa-miR-186-3p
hsa-miR-1915-3p hsa-miR-199a-3p hsa-miR-199b-3p hsa-miR-19a-3p hsa-miR-19b-1-5p hsa-miR-19b-2-5p hsa-miR-200a-3p hsa-miR-203a-3p hsa-miR-2052 hsa-miR-218-1-3p hsa-miR-218-2-3p hsa-miR-221-3p hsa-miR-222-3p hsa-miR-224-3p hsa-miR-2355-5p hsa-miR-23a-3p hsa-miR-26a-1-3p hsa-miR-26a-2-3p hsa-miR-29a-3p hsa-miR-3065-3p hsa-miR-3125 hsa-miR-3133 hsa-miR-3152-3p hsa-miR-3164 hsa-miR-3198
hsa-miR-323a-3p hsa-miR-34a-3p hsa-miR-374a-3p hsa-miR-374b-3p hsa-miR-4254 hsa-miR-4261 hsa-miR-4275 hsa-miR-4282 hsa-miR-4306 hsa-miR-4309 hsa-miR-4318 hsa-miR-450b-3p hsa-miR-454-3p hsa-miR-493-3p hsa-miR-494-3p hsa-miR-495-3p hsa-miR-496 hsa-miR-500a-3p hsa-miR-515-3p hsa-miR-516b-3p hsa-miR-518c-3p hsa-miR-519d-3p hsa-miR-519e-3p hsa-miR-520g-3p hsa-miR-520h
hsa-miR-522-3p hsa-miR-526b-3p hsa-miR-548a-5p hsa-miR-548b-3p hsa-miR-548c-3p hsa-miR-548d-3p hsa-miR-548g-3p hsa-miR-548h-5p hsa-miR-548i hsa-miR-548j-5p hsa-miR-548k hsa-miR-548l hsa-miR-548n hsa-miR-548t-5p hsa-miR-548w hsa-miR-551b-3p hsa-miR-559 hsa-miR-561-3p hsa-miR-576-3p hsa-miR-577 hsa-miR-579-3p hsa-miR-589-3p hsa-miR-590-3p hsa-miR-596 hsa-miR-605-5p
hsa-miR-607 hsa-miR-624-3p hsa-miR-628-3p hsa-miR-630 hsa-miR-633 hsa-miR-655-3p hsa-miR-664a-3p hsa-miR-7-1-3p hsa-miR-7-2-3p hsa-miR-767-3p hsa-miR-802 hsa-miR-875-3p hsa-miR-877-3p hsa-miR-892a hsa-miR-93-3p hsa-miR-938
